# ZNF14 (zinc finger protein 14)

Organism: Homo sapiens
Source: ChEA3 tissue library, innate immunity
Content: genes co-expressed with the factor in samples of this tissue

Co-expressed genes (300):
RPL23AP46, ZFP82, RP11-90P5.1, HMGN2P11, RP11-627K11.3, RPL12P11, BNIP3P10, TAS2R31, DNAJC19P4, CARD18, RP11-98H4.4, CTD-2272D18.2, UBE2V2P2, PPP1R12BP1, BTF3P13, KRT18P40, RP11-928F19.3, COX5BP8, AF121897.4, RP11-613H2.1, RP11-813P10.1, RANP8, MS4A8, AC006499.3, RARRES2P10,
RP11-79L9.2, RP5-827A12.2, LL22NC03-84E4.13, AC007327.6, ZNF652P1, RP11-169K19.1, OR1N2, AC125238.3, YWHAEP3, CHAT, TAS2R40, ERICH5, RP11-810H18.1, RPS21P1, STX8P1, C11orf16, AC018442.1, HSPE1P11, RP11-556O9.4, RP11-120I21.3, OR11J5P, RP11-471L13.3, TRBV8-2, RP11-32P22.1, ERVV-2,
RP11-294C11.10, ART2P, KCNJ18, CTD-2345M20.2, RP11-819M15.1, CTC-329H14.1, GUCA1B, PPY, ACTG1P24, RP11-57C19.6, SERINC4, RP11-324J13.3, GTF2IP23, RP11-798K23.5, XXBAC-B562F10.11, TRGJP1, FBXO27, RP1-228P16.7, LAMTOR5P1, ZNF676, PTTG2, RP11-325L12.3, CT476828.11, CT476828.22, CYCSP42,
KRT8P26, CENPVL1, RP11-141O19.1, RPL13P4, RP1-149A16.16, XCR1, ZNF611, SRP68P2, ASCL4, KRT8P44, FDXACB1, PDZK1P1, OR6K1P, ZSCAN9, CUBNP3, SNX19P2, MPP3, CTD-2244C20.1, ASTE1, CFAP20DC, TRGV9, FDPSP7, ACTG1P14, RP13-638C3.6, RAD51AP1P1,
MTND4LP1, HLA-DOB, GS1-257G1.1, TPM3P6, NHLRC1, MAP2K1P1, CTB-31N19.2, DOCK9, RP11-472I20.5, THEMIS3P, PSMD8P1, ZNF763, SPMAP2, RP11-454L9.2, GABRB1, RPL5P17, RP11-332L8.1, AC004158.1, RGPD3, BOLL, LHX6, OR10AE1P, UBE2V1P1, GCSAM, ITGA2B,
PFN1P4, RP11-426L16.10, GAPDHP39, OCLN, NUTM2HP, FRMPD2, RP11-466C23.5, SMC1B, MTCYBP3, DUX4L27, RPL35AP32, TRGV4, HYDIN2, CTD-2021A8.3, OR8B2, MPPE1, RIMKLBP2, CELP, CLEC1A, HNRNPA1P41, SPRTN, LRIT3, GPER1, RPL21P28, SIM1,
SPDYE8, CTD-2021A8.2, TGDS, FAM197Y7, RP11-368M16.3, RP5-867C24.1, ZNF790, SMG1P6, SLC25A14, NUTM2G, CCDC74A, TENT5B, CTD-2063L20.1, RPS6KB1, AKR1B10, CLEC18A, TMEM156, POLR2J2, NBPF3, GLYATL2, ZNF252P, GAGE1, GRAMD2A, ZNF766, RPL23AP55,
TAF7L, RBP5, HMBS, RPL29P25, CRIP3, RDM1, NIT1, RP11-329A14.1, AC010886.2, MRPL37P1, TMEM239, ARFGAP2, LGI4, CNR2, ZNF439, MTHFD2P7, EIF4BP2, RP11-678D18.1, ENO4, BCAS1, ENPP1, PAH, ZIM3, RSU1P2, FOXRED2,
FSD2, ZNF555, RP11-382D8.5, CNTN6, RPL7P36, ZNF564, CNN2P4, OR4A14P, SLC66A1LP, PRR19, WRAP73, RP11-335G20.7, FLT3, INPP4B, LRIG2, RPL23AP43, PAPOLG, UBL7, AL356585.1, AL356585.2, RP11-157L3.11, ZNF234, NOA1, ZNF433, RPS21P4,
AC068533.7, ZNF641, ZNF34, TRIM15, RP11-231P20.2, RP11-812I20.2, PTPRVP, IP6K2, CPVL, DSG3, CTD-2651B20.4, RP11-270M14.1, DUSP18, FOXD4L5, CTC-359D24.3, FRG2, CLPS, STMND1, G6PC1, ZSCAN10, CCDC157, PPP1R3G, ZNF709, MKS1, ZNF2,
VSIG1, ZNF140, SAAL1, ZNF750, RP11-574M7.1, ELF5, TMEM92, RPSAP5, FITM2, FAM216B, DPY19L2P1, RP11-85G20.2, FLJ42102, CAPN8, CFHR1, CCR6, ZNF527, PSMC6, AAAS, CLEC9A, TTI2, ZNF20, ZNF583, ZNF486, ETFDH,
NAT1, MTX2, AP001052.1, GTF2IP11, MTND6P18, RP11-407P18.1, NAGS, ZNF613, BMS1P4, RP11-366M4.15, TAT, SMIM8, TAMM41, RPL21P122, EIF3L, JAG2, RP11-1023L17.2, CD300LG, HMOX2, RP11-458D21.5, RP11-7D5.2, RUBCNL, ABHD18, RP11-310N16.1, AC005752.10
